intestine (part 5 of 7)
Caenorhabditis elegans, Alliance of Genome Resources curated wild-type expression

A chain of very large cuboidal cells forming a wide central lumen in which food arrives from the posterior pharynx, is digested, and from which waste products proceed to the rectum.  Intestinal rings form in groups of two and four cells surrounding the common lumen; thus the epithelium is only one cell deep at any point, with neighboring cells firmly secured to their neighbors by apical adherens junctions.  These cells have very large nuclei and many large vacuoles, yolk granules, and other inclusions; the latter increase in number and electron density as the animal ages.

Identifier: WBbt:0005772
Parent terms: is a organ; part of digestive tract; part of alimentary system
Child terms with annotated genes: intestinal lumen (1); intestinal cell (220)

Genes expressed here, continued:
- nhr-137: (adult Ce, in situ reporter) PMID:22901814; (Nematoda Life Stage, in situ reporter) PMID:17244357; 1 more
- nhr-148: (Nematoda Life Stage, in situ reporter) PMID:15338614
- nhr-152: (Nematoda Life Stage, in situ reporter) PMID:17244357
- nhr-153: (Nematoda Life Stage, in situ reporter) PMID:20460175
- nhr-154: (Nematoda Life Stage, in situ reporter) PMID:20460175
- nhr-156: (Nematoda Life Stage, in situ reporter) PMID:17244357
- nhr-17: (Nematoda Life Stage, in situ reporter) PMID:16458514; (Nematoda Life Stage, in situ reporter) PMID:15338614
- nhr-176 (Nuclear hormone receptor family nhr-176): (Nematoda Life Stage, in situ reporter) PMID:17244357
- nhr-178: (Nematoda Life Stage, in situ reporter) PMID:26430702; (Nematoda Life Stage, in situ reporter) PMID:17244357
- nhr-179: (Nematoda Life Stage, in situ reporter) PMID:17244357
- nhr-180 (Nuclear Hormone Receptor family): (Nematoda Life Stage, in situ reporter) PMID:17244357
- nhr-181: (Nematoda Life Stage, in situ reporter) PMID:17244357
- nhr-20: (Nematoda Life Stage, in situ reporter) PMID:15338614
- nhr-206 (Nuclear receptor): (Nematoda Life Stage, in situ reporter) PMID:17244357; (Nematoda Life Stage, in situ reporter) PMID:20460175
- nhr-207: (Nematoda Life Stage, in situ reporter) PMID:20460175
- nhr-208 (Nuclear Hormone Receptor family): (Nematoda Life Stage, in situ reporter) PMID:17244357; (Nematoda Life Stage, in situ reporter) PMID:20460175
- nhr-213: (Nematoda Life Stage, in situ reporter) PMID:17244357
- nhr-22 (Nuclear hormone receptor family member nhr-22): (Nematoda Life Stage, in situ reporter) PMID:18629017; (Nematoda Life Stage, in situ reporter) PMID:15338614; 1 more
- nhr-226: (Nematoda Life Stage, in situ reporter) PMID:17244357
- nhr-228: (Nematoda Life Stage, in situ reporter) PMID:17244357
- nhr-23: (Nematoda Life Stage, in situ reporter) PMID:23586691
- nhr-231: (Nematoda Life Stage, in situ reporter) PMID:17244357
- nhr-246: (dauer larva Ce, in situ reporter) PMID:31242447; (L1 larva Ce, in situ reporter) PMID:31242447; 1 more
- nhr-25: (Nematoda Life Stage, RNA in situ) PMID:10971653
- nhr-28: (Nematoda Life Stage, in situ reporter) PMID:10545240; (Nematoda Life Stage, in situ reporter) PMID:17244357
- nhr-30: (Nematoda Life Stage, in situ reporter) PMID:15338614
- nhr-35: (Nematoda Life Stage, in situ reporter) PMID:17244357; (Nematoda Life Stage, in situ reporter) PMID:16777607
- nhr-4: (Nematoda Life Stage, in situ reporter) PMID:16458514
- nhr-41: (Nematoda Life Stage, in situ reporter) PMID:14738886
- nhr-42 (Nuclear hormone receptor family member nhr-42): (Nematoda Life Stage, in situ reporter) PMID:17244357; (L3 larva Ce, in situ reporter) PMID:22901814
- nhr-43: (Nematoda Life Stage, in situ reporter) PMID:17244357; (Nematoda Life Stage, in situ reporter) PMID:16777607
- nhr-44: (Nematoda Life Stage, in situ reporter) PMID:17244357
- nhr-46: (Nematoda Life Stage, in situ reporter) PMID:23586691
- nhr-47: (Nematoda Life Stage, in situ reporter) PMID:15338614
- nhr-49: (Nematoda Life Stage, expression assay) PMID:34237064
- nhr-50: (Nematoda Life Stage, in situ reporter) PMID:15338614
- nhr-51: (Nematoda Life Stage, in situ reporter) PMID:17244357
- nhr-54: (Nematoda Life Stage, in situ reporter) PMID:17244357
- nhr-56 (NR LBD domain-containing protein;Nuclear Hormone Receptor family): (Nematoda Life Stage, in situ reporter) PMID:17244357
- nhr-57: (Nematoda Life Stage, in situ reporter) PMID:17244357; (Nematoda Life Stage, in situ reporter) PMID:10545240
- nhr-62: (Nematoda Life Stage, in situ reporter) PMID:23935515; (Nematoda Life Stage, in situ reporter) PMID:17244357
- nhr-64: (Nematoda Life Stage, in situ reporter) PMID:14738886
- nhr-65: (Nematoda Life Stage, in situ reporter) PMID:17244357
- nhr-66: (Nematoda Life Stage, in situ reporter) PMID:11997343; (Nematoda Life Stage, in situ reporter) PMID:23586691; 1 more
- nhr-67: (Nematoda Life Stage, in situ reporter) PMID:17244357
- nhr-68 (NR LBD domain-containing protein;Nuclear hormone receptor family member nhr-68): (Nematoda Life Stage, in situ reporter) PMID:17244357; (Nematoda Life Stage, in situ reporter) PMID:11997343
- nhr-69: (Nematoda Life Stage, in situ reporter) PMID:14738886
- nhr-71: (Nematoda Life Stage, in situ reporter) PMID:17244357
- nhr-76: (Nematoda Life Stage, in situ reporter) PMID:10545240; (Nematoda Life Stage, in situ reporter) PMID:24120942
- nhr-77: (L3 larva Ce, in situ reporter) PMID:22901814
- nhr-79 (Nuclear hormone receptor family member nhr-79;Nuclear receptor domain-containing protein): (Nematoda Life Stage, in situ reporter) PMID:34237064; (Nematoda Life Stage, in situ reporter) PMID:11997343
- nhr-8: (Nematoda Life Stage, in situ reporter) PMID:23931753
- nhr-80: (Nematoda Life Stage, in situ reporter) PMID:10545240; (Nematoda Life Stage, in situ reporter) PMID:21423649
- nhr-84 (Nuclear Hormone Receptor family): (Nematoda Life Stage, in situ reporter) PMID:10545240
- nhr-88: (Nematoda Life Stage, in situ reporter) PMID:27320929
- nhr-90: (Nematoda Life Stage, in situ reporter) PMID:17244357
- nhx-1: (Nematoda Life Stage, in situ reporter) PMID:12021279
- nhx-2: (Nematoda Life Stage, in situ reporter) PMID:12021279; (Nematoda Life Stage, in situ reporter) PMID:11997343; 1 more
- nhx-5: (Nematoda Life Stage, in situ reporter) PMID:27435670
- nhx-6: (Nematoda Life Stage, in situ reporter) PMID:12021279
- nhx-9: (Nematoda Life Stage, in situ reporter) PMID:12021279
- nid-1: (Nematoda Life Stage, immunohistochemistry) PMID:11071916; (Nematoda Life Stage, expression assay) PMID:32550405; 1 more
- nipi-3 (Protein nipi-3): (Nematoda Life Stage, expression assay) PMID:27927209; (Nematoda Life Stage, in situ reporter) PMID:18394898; 1 more
- nkb-1: (Nematoda Life Stage, in situ reporter) PMID:24098140
- nkcc-1: (Nematoda Life Stage, in situ reporter) PMID:25644702
- nlp-1: (Nematoda Life Stage, in situ reporter) PMID:11717458
- nlp-13: (Nematoda Life Stage, in situ reporter) PMID:11717458
- nlp-14: (Nematoda Life Stage, in situ reporter) PMID:11717458
- nlp-15: (Nematoda Life Stage, in situ reporter) PMID:11717458
- nlp-16: (Nematoda Life Stage, in situ reporter) PMID:11717458
- nlp-18: (Nematoda Life Stage, in situ reporter) PMID:35139370; (Nematoda Life Stage, in situ reporter) PMID:11717458
- nlp-2 (Neuropeptide-Like Protein): (Nematoda Life Stage, in situ reporter) PMID:10676452; (Nematoda Life Stage, in situ reporter) PMID:11717458
- nlp-20: (Nematoda Life Stage, in situ reporter) PMID:11717458
- nlp-21: (Nematoda Life Stage, in situ reporter) PMID:11717458; (Nematoda Life Stage, in situ reporter) PMID:17612406
- nlp-24: (Nematoda Life Stage, in situ reporter) PMID:25898004
- nlp-27: (Nematoda Life Stage, in situ reporter) PMID:11717458
- nlp-29 (QWGYGGY-amide): (Nematoda Life Stage, in situ reporter) PMID:11717458
- nlp-3: (Nematoda Life Stage, in situ reporter) PMID:11717458
- nlp-32: (Nematoda Life Stage, in situ reporter) PMID:15338614
- nlp-36: (Nematoda Life Stage, in situ reporter) PMID:20967231
- nlp-40: (Nematoda Life Stage, in situ reporter) PMID:35748387
- nlp-43: (Nematoda Life Stage, in situ reporter) PMID:15338614
- nlp-57: (Nematoda Life Stage, in situ reporter) PMID:19875417
- nlp-6: (Nematoda Life Stage, in situ reporter) PMID:11717458
- nlp-8: (Nematoda Life Stage, in situ reporter) PMID:11717458
- nlp-9: (Nematoda Life Stage, in situ reporter) PMID:17612406; (Nematoda Life Stage, in situ reporter) PMID:11717458
- nmad-1: (Nematoda Life Stage, in situ reporter) PMID:15338614; (Nematoda Life Stage, in situ reporter) PMID:23312285
- nmy-2: (adult Ce, in situ reporter) PMID:28615630; (Nematoda Life Stage, in situ reporter) PMID:15338614
- nnt-1 (NAD(P) transhydrogenase, mitochondrial): (Nematoda Life Stage, in situ reporter) PMID:15338614; (Nematoda Life Stage, in situ reporter) PMID:23312285; 1 more
- noa-1: (Nematoda Life Stage, in situ reporter) PMID:15338614
- nob-1: (Nematoda Life Stage, in situ reporter) PMID:17244357
- nog-1: (Nematoda Life Stage, in situ reporter) PMID:24552710
- nol-6 (Nucleolar protein 6): (Nematoda Life Stage, in situ reporter) PMID:15338614
- nonu-1: (Nematoda Life Stage, in situ reporter) PMID:15338614
- npax-3: (Nematoda Life Stage, in situ reporter) PMID:17244357
- npp-11: (Nematoda Life Stage, in situ reporter) PMID:15338614
- npp-18: (Nematoda Life Stage, in situ reporter) PMID:15338614
- npp-4: (Nematoda Life Stage, in situ reporter) PMID:15338614
- npr-13: (Nematoda Life Stage, in situ reporter) PMID:15338614
- npr-21 (G-protein coupled receptors family 1 profile domain-containing protein): (Nematoda Life Stage, in situ reporter) PMID:17244357
- npr-22: (Nematoda Life Stage, in situ reporter) PMID:28128367
- npr-4: (Nematoda Life Stage, in situ reporter) PMID:19356718
- nprt-1: (Nematoda Life Stage, in situ reporter) PMID:15338614
- nra-4: (Nematoda Life Stage, in situ reporter) PMID:15338614; (Nematoda Life Stage, in situ reporter) PMID:19609303
- nrd-1: (Nematoda Life Stage, in situ reporter) PMID:15338614
- nrde-3: (Nematoda Life Stage, expression assay) PMID:36790166
- nrf-5: (Nematoda Life Stage, in situ reporter) PMID:16118202; (Nematoda Life Stage, in situ reporter) PMID:22727700
- nrf-6: (Nematoda Life Stage, in situ reporter) PMID:10488330
- nrfl-1: (Nematoda Life Stage, immunohistochemistry) PMID:22916205; (Nematoda Life Stage, in situ reporter) PMID:30417267; 1 more
- nspd-9: (Nematoda Life Stage, in situ reporter) PMID:15338614
- nspg-6: (Nematoda Life Stage, in situ reporter) PMID:15338614
- nssp-62: (Nematoda Life Stage, in situ reporter) PMID:19875417
- nssp-84: (Nematoda Life Stage, in situ reporter) PMID:18284693
- nstp-10: (Nematoda Life Stage, in situ reporter) PMID:15338614
- nstp-2: (Nematoda Life Stage, in situ reporter) PMID:15338614
- nstp-4: (Nematoda Life Stage, in situ reporter) PMID:15338614
- nsy-1 (Mitogen-activated protein kinase kinase kinase nsy-1;mitogen-activated protein kinase kinase kinase): (Nematoda Life Stage, in situ reporter) PMID:15338614; (Nematoda Life Stage, in situ reporter) PMID:11336672
- nsy-7: (Nematoda Life Stage, in situ reporter) PMID:19204119
- nte-1: (Nematoda Life Stage, in situ reporter) PMID:15338614
- ntfc-1 (Cytosolic purine 5'-nucleotidase): (Nematoda Life Stage, in situ reporter) PMID:15338614
- ntl-2.1: (Nematoda Life Stage, in situ reporter) PMID:15338614
- ntr-1 (G-protein coupled receptors family 1 profile domain-containing protein;Nematocin receptor 1): (Nematoda Life Stage, in situ reporter) PMID:23112335
- ntr-2: (Nematoda Life Stage, in situ reporter) PMID:23112335
- nud-1: (Nematoda Life Stage, in situ reporter) PMID:11685578
- num-1: (Nematoda Life Stage, in situ reporter) PMID:11134024; (Nematoda Life Stage, in situ reporter) PMID:18493060
- numr-1: (Nematoda Life Stage, in situ reporter) PMID:20501697
- numr-2: (Nematoda Life Stage, in situ reporter) PMID:20501697
- nuo-6: (Nematoda Life Stage, in situ reporter) PMID:20346072
- nurf-1: (Nematoda Life Stage, in situ reporter) PMID:23586691
- oatr-1: (Nematoda Life Stage, in situ reporter) PMID:15338614
- oct-1: (Nematoda Life Stage, in situ reporter) PMID:15338614
- octr-1 (G-protein coupled receptors family 1 profile domain-containing protein): (Nematoda Life Stage, in situ reporter) PMID:15338614
- odc-1: (Nematoda Life Stage, in situ reporter) PMID:15449707
- odd-1 (Protein odd-skipped-related 1): (Nematoda Life Stage, in situ reporter) PMID:14648222; (Nematoda Life Stage, in situ reporter) PMID:17244357
- odd-2: (Nematoda Life Stage, in situ reporter) PMID:14648222; (Nematoda Life Stage, in situ reporter) PMID:37692086
- odr-8 (Ufm1-specific protease): (Nematoda Life Stage, in situ reporter) PMID:15338614
- ogdh-1: (Nematoda Life Stage, in situ reporter) PMID:15338614
- ogt-1: (Nematoda Life Stage, in situ reporter) PMID:25419848
- ola-1: (Nematoda Life Stage, in situ reporter) PMID:21611156; (Nematoda Life Stage, in situ reporter) PMID:35675262; 1 more
- oma-1: (Nematoda Life Stage, in situ reporter) PMID:17244357
- oma-2: (Nematoda Life Stage, in situ reporter) PMID:17244357
- ooc-5: (Nematoda Life Stage, in situ reporter) PMID:24098140
- orai-1: (Nematoda Life Stage, in situ reporter) PMID:17218360; (Nematoda Life Stage, in situ reporter) PMID:15338614
- osr-1: (Nematoda Life Stage, in situ reporter) PMID:15166144
- ostd-1: (Nematoda Life Stage, in situ reporter) PMID:15338614
- oxy-5 (uncharacterized protein): (Nematoda Life Stage, in situ reporter) PMID:21156009
- paa-1 (putative serine/threonine-protein phosphatase PP2A regulatory subunit): (Nematoda Life Stage, in situ reporter) PMID:15338614
- pab-1: (Nematoda Life Stage, immunohistochemistry) PMID:28495447
- pabp-2: (Nematoda Life Stage, in situ reporter) PMID:15338614
- pacs-1: (Nematoda Life Stage, in situ reporter) PMID:16049479
- pad-1: (Nematoda Life Stage, in situ reporter) PMID:15338614
- pad-2: (Nematoda Life Stage, in situ reporter) PMID:15233996; (Nematoda Life Stage, in situ reporter) PMID:15338614
- paf-2: (Nematoda Life Stage, in situ reporter) PMID:15340150
- pal-1: (Nematoda Life Stage, immunohistochemistry) PMID:11133155
- pals-17: (L4 larva Ce, in situ reporter) PMID:37463170
- pals-2: (Nematoda Life Stage, in situ reporter) PMID:29103937
- pals-20: (L4 larva Ce, in situ reporter) PMID:37463170
- pals-22: (Nematoda Life Stage, in situ reporter) PMID:36191002
- pals-25: (Nematoda Life Stage, in situ reporter) PMID:36191002
- pals-26: (Nematoda Life Stage, in situ reporter) PMID:15338614
- pam-1: (Nematoda Life Stage, in situ reporter) PMID:12930831
- pamn-1: (Nematoda Life Stage, in situ reporter) PMID:15338614
- pan-1: (Nematoda Life Stage, in situ reporter) PMID:23682709
- panl-2: (Nematoda Life Stage, in situ reporter) PMID:15338614
- pap-1: (Nematoda Life Stage, in situ reporter) PMID:15338614
- paqr-1: (Nematoda Life Stage, in situ reporter) PMID:21712952; (Nematoda Life Stage, in situ reporter) PMID:15338614; 1 more
- par-1: (embryo Ce, expression assay) PMID:34242576
- parg-1: (Nematoda Life Stage, in situ reporter) PMID:15338614
- pars-2: (Nematoda Life Stage, in situ reporter) PMID:15338614
- pash-1: (Nematoda Life Stage, in situ reporter) PMID:24098140
- pbo-1: (Nematoda Life Stage, in situ reporter) PMID:21865588
- pbo-4 (Na(+)/H(+) exchanger protein 7): (Nematoda Life Stage, in situ reporter) PMID:12021279; (Nematoda Life Stage, in situ reporter) PMID:18191228
- pbrm-1: (Nematoda Life Stage, in situ reporter) PMID:15338614
- pcca-1: (Nematoda Life Stage, in situ reporter) PMID:15338614
- pck-2: (Nematoda Life Stage, expression assay) PMID:32240955; (Nematoda Life Stage, in situ reporter) PMID:15338614; 3 more
- pcp-1: (Nematoda Life Stage, in situ reporter) PMID:15338614
- pde-2: (Nematoda Life Stage, in situ reporter) PMID:15338614
- pde-3: (Nematoda Life Stage, in situ reporter) PMID:15338614
- pdhk-2: (Nematoda Life Stage, in situ reporter) PMID:16049479; (Nematoda Life Stage, in situ reporter) PMID:22848591
- pdi-3 (Protein disulfide-isomerase): (Nematoda Life Stage, in situ reporter) PMID:12424233; (Nematoda Life Stage, immunohistochemistry) PMID:12424233
- pdi-6: (Nematoda Life Stage, RNA in situ) PMID:16854972; (Nematoda Life Stage, expression assay) PMID:35675782; 2 more
- pdk-1: (Nematoda Life Stage, in situ reporter) PMID:10364160; (Nematoda Life Stage, in situ reporter) PMID:26842781
- pdp-1: (Nematoda Life Stage, in situ reporter) PMID:21533078
- peb-1: (Nematoda Life Stage, in situ reporter) PMID:15165844; (Nematoda Life Stage, immunohistochemistry) PMID:15581870
- pek-1: (Nematoda Life Stage, in situ reporter) PMID:16184190
- peli-1: (Nematoda Life Stage, in situ reporter) PMID:15338614
- pen-2: (Nematoda Life Stage, in situ reporter) PMID:12110170
- pept-1: (Nematoda Life Stage, in situ reporter) PMID:23312285; (Nematoda Life Stage, in situ reporter) PMID:12939266
- pes-7: (larva Ce, in situ reporter) PMID:32101740; (adult Ce, in situ reporter) PMID:32101740
- pes-9: (Nematoda Life Stage, in situ reporter) PMID:15338614
- pezo-1: (Nematoda Life Stage, in situ reporter) PMID:35100363
- pfd-1: (Nematoda Life Stage, in situ reporter) PMID:21611156; (Nematoda Life Stage, in situ reporter) PMID:15338614
- pfn-2: (Nematoda Life Stage, immunohistochemistry) PMID:16317718; (Nematoda Life Stage, in situ reporter) PMID:15338614; 1 more
- pfn-3: (Nematoda Life Stage, in situ reporter) PMID:15338614
- pgm-1: (Nematoda Life Stage, in situ reporter) PMID:15338614
- pgp-1: (Nematoda Life Stage, in situ reporter) PMID:15522294; (Nematoda Life Stage, in situ reporter) PMID:8096815
- pgp-10: (Nematoda Life Stage, in situ reporter) PMID:15338614; (Nematoda Life Stage, in situ reporter) PMID:15522294
- pgp-11: (Nematoda Life Stage, in situ reporter) PMID:15522294; (Nematoda Life Stage, in situ reporter) PMID:15338614
- pgp-12: (Nematoda Life Stage, in situ reporter) PMID:15338614
- pgp-13: (Nematoda Life Stage, in situ reporter) PMID:15522294; (Nematoda Life Stage, in situ reporter) PMID:17194779
- pgp-2 (ABC-type xenobiotic transporter): (Nematoda Life Stage, in situ reporter) PMID:15338614; (Nematoda Life Stage, in situ reporter) PMID:17202409; 1 more
- pgp-3: (Nematoda Life Stage, in situ reporter) PMID:17194779; (Nematoda Life Stage, in situ reporter) PMID:15522294; 2 more
- pgp-5: (Nematoda Life Stage, in situ reporter) PMID:17888400; (Nematoda Life Stage, in situ reporter) PMID:15522294
- pgp-6 (P-GlycoProtein related): (Nematoda Life Stage, in situ reporter) PMID:15338614; (Nematoda Life Stage, in situ reporter) PMID:15522294
- pgp-7: (Nematoda Life Stage, in situ reporter) PMID:15338614
- pgp-9: (Nematoda Life Stage, in situ reporter) PMID:15522294; (Nematoda Life Stage, in situ reporter) PMID:15338614
- pgph-3: (Nematoda Life Stage, in situ reporter) PMID:15338614
- pgrn-1: (Nematoda Life Stage, in situ reporter) PMID:21368173
- pha-2: (Nematoda Life Stage, in situ reporter) PMID:15282157
- pha-4: (Nematoda Life Stage, immunohistochemistry) PMID:9584117; (larva Ce, in situ reporter) PMID:20174564; 8 more
- phaf-1: (L2 larva Ce, in situ reporter) PMID:38869949; (L1 larva Ce, in situ reporter) PMID:38869949
- phb-1: (Nematoda Life Stage, in situ reporter) PMID:19812672
- phb-2: (Nematoda Life Stage, in situ reporter) PMID:19812672
- phdh-1: (Nematoda Life Stage, in situ reporter) PMID:15338614
- phf-5: (Nematoda Life Stage, in situ reporter) PMID:12359262
- phm-2: (Nematoda Life Stage, in situ reporter) PMID:30965033
- pho-1: (Nematoda Life Stage, in situ reporter) PMID:15733671
- php-3: (Nematoda Life Stage, in situ reporter) PMID:17244357
- picd-1: (adult Ce, in situ reporter) PMID:35835800; (larva Ce, in situ reporter) PMID:35835800
- pif-1: (Nematoda Life Stage, in situ reporter) PMID:15338614
- pifk-1B: (Nematoda Life Stage, in situ reporter) PMID:15338614
- pign-1: (Nematoda Life Stage, in situ reporter) PMID:27980068
- pigv-1: (Nematoda Life Stage, in situ reporter) PMID:25807459
- pink-1: (Nematoda Life Stage, in situ reporter) PMID:24098140
- pinn-1: (Nematoda Life Stage, in situ reporter) PMID:15338614
- pinn-4: (Nematoda Life Stage, in situ reporter) PMID:11997343
- pitr-1 (Phosphate transporter): (Nematoda Life Stage, in situ reporter) PMID:27449055
- pkc-2: (Nematoda Life Stage, northern) PMID:9045693; (Nematoda Life Stage, in situ reporter) PMID:28716951
- pkn-1: (Nematoda Life Stage, in situ reporter) PMID:15338614
- plag-15 (PhosphoLipase A2 Group): (all stages Ce, in situ reporter) PMID:34130592
- plc-1: (Nematoda Life Stage, in situ reporter) PMID:15338614; (Nematoda Life Stage, in situ reporter) PMID:15355798
- plc-3: (Nematoda Life Stage, in situ reporter) PMID:16186564
- pld-1 (Phospholipase): (Nematoda Life Stage, in situ reporter) PMID:15338614
- plp-1: (Nematoda Life Stage, in situ reporter) PMID:15338614
- plr-1: (Nematoda Life Stage, in situ reporter) PMID:25448694
- plrg-1: (Nematoda Life Stage, in situ reporter) PMID:15338614
- plst-1: (embryo Ce, expression assay) PMID:28400443
- plx-1: (Nematoda Life Stage, in situ reporter) PMID:11959816; (Nematoda Life Stage, in situ reporter) PMID:15338614
- pmk-1: (Nematoda Life Stage, in situ reporter) PMID:23117578; (Nematoda Life Stage, immunohistochemistry) PMID:35121747
- pmk-2 (Mitogen-activated protein kinase pmk-2;mitogen-activated protein kinase): (Nematoda Life Stage, in situ reporter) PMID:11703092
- pmk-3: (Nematoda Life Stage, in situ reporter) PMID:11703092
- pmp-1: (Nematoda Life Stage, in situ reporter) PMID:15338614
- pmp-2: (Nematoda Life Stage, in situ reporter) PMID:15338614
- pmp-4: (Nematoda Life Stage, in situ reporter) PMID:32017990; (Nematoda Life Stage, in situ reporter) PMID:15338614; 1 more
- pmp-5: (Nematoda Life Stage, in situ reporter) PMID:15338614
- pmr-1: (Nematoda Life Stage, in situ reporter) PMID:15670846; (Nematoda Life Stage, in situ reporter) PMID:15338614
- png-1: (Nematoda Life Stage, in situ reporter) PMID:15338614; (Nematoda Life Stage, in situ reporter) PMID:20130186
- pnk-4: (Nematoda Life Stage, in situ reporter) PMID:15338614
- pnp-1: (Nematoda Life Stage, in situ reporter) PMID:33878133; (Nematoda Life Stage, in situ reporter) PMID:15338614
- pod-2: (Nematoda Life Stage, expression assay) PMID:32735213; (Nematoda Life Stage, in situ reporter) PMID:15338614; 2 more
- pole-1 (DNA polymerase epsilon catalytic subunit): (Nematoda Life Stage, in situ reporter) PMID:15338614
- pole-3: (Nematoda Life Stage, in situ reporter) PMID:15338614; (Nematoda Life Stage, in situ reporter) PMID:17244357
- pop-1: (Nematoda Life Stage, immunohistochemistry) PMID:9458047; (Nematoda Life Stage, in situ reporter) PMID:17244357
- pos-1: (Nematoda Life Stage, in situ reporter) PMID:17244357
- ppat-1: (Nematoda Life Stage, in situ reporter) PMID:15338614
- ppfr-1: (Nematoda Life Stage, in situ reporter) PMID:20226079
- pph-5: (Nematoda Life Stage, in situ reporter) PMID:15338614
- ppk-1: (Nematoda Life Stage, in situ reporter) PMID:15338614; (Nematoda Life Stage, in situ reporter) PMID:18037397
- ppk-2: (Nematoda Life Stage, in situ reporter) PMID:15338614
- ppk-3: (Nematoda Life Stage, in situ reporter) PMID:16801682; (Nematoda Life Stage, in situ reporter) PMID:15338614
- ppm-1.A: (Nematoda Life Stage, in situ reporter) PMID:15338614
- ppm-1.G: (Nematoda Life Stage, in situ reporter) PMID:15338614
- ppm-2: (Nematoda Life Stage, in situ reporter) PMID:24810406
- pps-1 (Sulfate adenylyltransferase): (Nematoda Life Stage, in situ reporter) PMID:16497669
- pptr-1 (Serine/threonine-protein phosphatase 2A regulatory subunit pptr-1): (Nematoda Life Stage, in situ reporter) PMID:15338614
- pptr-2: (Nematoda Life Stage, in situ reporter) PMID:15338614
- ppw-1 (Piwi domain-containing protein): (Nematoda Life Stage, expression assay) PMID:36790166
- pqbp-1.1: (Nematoda Life Stage, in situ reporter) PMID:19119319; (Nematoda Life Stage, in situ reporter) PMID:15338614
- pqbp-1.2: (Nematoda Life Stage, in situ reporter) PMID:15734735
- pqe-1: (Nematoda Life Stage, in situ reporter) PMID:15338614
- pqm-1: (L3 larva Ce, in situ reporter) PMID:22901814; (Nematoda Life Stage, in situ reporter) PMID:26430702; 5 more
- pqn-21: (Nematoda Life Stage, in situ reporter) PMID:23586691
- pqn-25: (Nematoda Life Stage, RNA in situ) PMID:22759833
- pqn-82: (Nematoda Life Stage, in situ reporter) PMID:15338614
- prdx-2 (Peroxiredoxin prdx-2): (Nematoda Life Stage, immunohistochemistry) PMID:19064914; (Nematoda Life Stage, in situ reporter) PMID:25640076; 1 more
- prel-1: (Nematoda Life Stage, in situ reporter) PMID:15338614
- prk-1: (Nematoda Life Stage, in situ reporter) PMID:15338614
- prkl-1: (Nematoda Life Stage, in situ reporter) PMID:15338614
- prmt-1: (Nematoda Life Stage, in situ reporter) PMID:15338614; (Nematoda Life Stage, in situ reporter) PMID:21531333; 1 more
- prp-19: (Nematoda Life Stage, in situ reporter) PMID:15338614
- prp-40: (Nematoda Life Stage, expression assay) PMID:34348142
- prp-8: (Nematoda Life Stage, in situ reporter) PMID:15338614
- prps-1: (Nematoda Life Stage, in situ reporter) PMID:15338614; (Nematoda Life Stage, in situ reporter) PMID:31138122; 1 more
- prx-11: (Nematoda Life Stage, in situ reporter) PMID:15338614; (Nematoda Life Stage, in situ reporter) PMID:17244357
- prx-5 (TPR_REGION domain-containing protein): (Nematoda Life Stage, in situ reporter) PMID:24086720
- prx-6: (Nematoda Life Stage, in situ reporter) PMID:15338614
- psa-3: (Nematoda Life Stage, in situ reporter) PMID:16824957
- pssy-1: (Nematoda Life Stage, in situ reporter) PMID:15338614
- pst-2: (Nematoda Life Stage, in situ reporter) PMID:19920077; (Nematoda Life Stage, in situ reporter) PMID:20529843
- ptl-1 (Microtubule-associated protein): (Nematoda Life Stage, in situ reporter) PMID:15338614; (Nematoda Life Stage, in situ reporter) PMID:21611156
- ptps-1 (Putative 6-pyruvoyl tetrahydrobiopterin synthase): (Nematoda Life Stage, in situ reporter) PMID:25808955
- ptrn-1: (larva Ce, in situ reporter) PMID:26371552; (adult Ce, in situ reporter) PMID:26371552
- pud-1.1: (Nematoda Life Stage, in situ reporter) PMID:23799143
- pud-1.2: (Nematoda Life Stage, in situ reporter) PMID:23799143
- pud-2.1: (Nematoda Life Stage, in situ reporter) PMID:23799143
- pud-2.2: (Nematoda Life Stage, in situ reporter) PMID:23799143
- pud-3: (Nematoda Life Stage, in situ reporter) PMID:23799143
- pxf-1 (Rap guanine nucleotide exchange factor;Rap guanine nucleotide exchange factor 2): (Nematoda Life Stage, in situ reporter) PMID:15525675
- pxmp-4: (Nematoda Life Stage, in situ reporter) PMID:15338614
- pxn-1: (Nematoda Life Stage, in situ reporter) PMID:25475546
- pyk-2: (Nematoda Life Stage, in situ reporter) PMID:15338614; (Nematoda Life Stage, in situ reporter) PMID:21611156
- pyp-1: (Nematoda Life Stage, in situ reporter) PMID:17981157
- pyr-1: (Nematoda Life Stage, in situ reporter) PMID:16828468
- qua-1: (Nematoda Life Stage, in situ reporter) PMID:16502424
- R02E12.4: (Nematoda Life Stage, in situ reporter) PMID:15338614
- R02F2.1: (Nematoda Life Stage, in situ reporter) PMID:15338614
- R04B5.5: (Nematoda Life Stage, in situ reporter) PMID:17848203
- R05G6.1: (Nematoda Life Stage, in situ reporter) PMID:15338614
- R05G6.10: (Nematoda Life Stage, in situ reporter) PMID:24098140
- R07E5.7: (Nematoda Life Stage, in situ reporter) PMID:21611156; (Nematoda Life Stage, in situ reporter) PMID:15338614
- R09H10.5: (Nematoda Life Stage, RNA in situ) PMID:10611331
- R10F2.5: (Nematoda Life Stage, in situ reporter) PMID:15338614
- R11F4.1: (Nematoda Life Stage, in situ reporter) PMID:15338614
- R12E2.11: (Nematoda Life Stage, in situ reporter) PMID:19645718
- R12E2.13: (Nematoda Life Stage, in situ reporter) PMID:15338614
- R13H4.5: (Nematoda Life Stage, in situ reporter) PMID:11997343
- R13H7.2: (Nematoda Life Stage, in situ reporter) PMID:15338614
- R144.10: (Nematoda Life Stage, in situ reporter) PMID:15338614
- R144.11: (Nematoda Life Stage, in situ reporter) PMID:15338614
- R166.2: (Nematoda Life Stage, in situ reporter) PMID:15338614
- R53.5: (Nematoda Life Stage, in situ reporter) PMID:15338614; (Nematoda Life Stage, in situ reporter) PMID:17244357
- R74.7: (Nematoda Life Stage, in situ reporter) PMID:15338614
- rab-10: (Nematoda Life Stage, in situ reporter) PMID:16394106
- rab-14: (Nematoda Life Stage, in situ reporter) PMID:20921409
- rab-35: (Nematoda Life Stage, in situ reporter) PMID:15338614
- rab-39: (Nematoda Life Stage, in situ reporter) PMID:24098140
- rab-6.1 (Ras-related protein rab-6.1): (Nematoda Life Stage, in situ reporter) PMID:26891225
- rab-6.2 (Ras-related protein rab-6.2): (Nematoda Life Stage, in situ reporter) PMID:22213799
- rab-8: (Nematoda Life Stage, in situ reporter) PMID:17597763
- rabx-5: (Nematoda Life Stage, in situ reporter) PMID:32966783
- rad-8: (Nematoda Life Stage, in situ reporter) PMID:21895890
- raga-1: (adult Ce, in situ reporter) PMID:20523893
- ragc-1: (Nematoda Life Stage, in situ reporter) PMID:15338614
- rap-1: (Nematoda Life Stage, in situ reporter) PMID:15338614; (Nematoda Life Stage, in situ reporter) PMID:26044593
- rap-2: (Nematoda Life Stage, in situ reporter) PMID:15338614
- rars-2: (Nematoda Life Stage, in situ reporter) PMID:11997343
- rbc-1: (Nematoda Life Stage, in situ reporter) PMID:16480708
- rbm-26: (Nematoda Life Stage, in situ reporter) PMID:17244357; (Nematoda Life Stage, in situ reporter) PMID:15338614; 1 more
- rbpl-1: (Nematoda Life Stage, in situ reporter) PMID:23536819
- rcat-1: (L3 larva Ce, in situ reporter) PMID:22901814
- rcs-1: (Nematoda Life Stage, in situ reporter) PMID:32193347
- ref-1: (Nematoda Life Stage, in situ reporter) PMID:15935776
- rege-1: (Nematoda Life Stage, in situ reporter) PMID:15338614; (Nematoda Life Stage, in situ reporter) PMID:27746047
- reps-1: (Nematoda Life Stage, in situ reporter) PMID:23424658
- rer-1 (Protein RER1 homolog): (adult Ce, in situ reporter) PMID:20226563; (larva Ce, in situ reporter) PMID:20226563; 1 more
